Organism: Rattus norvegicus
Source: miEAA, GO Annotations indirect mature

microRNAs (22):
rno-miR-292-5p rno-miR-181a-5p rno-miR-215 rno-miR-146a-5p rno-miR-133a-3p rno-miR-34a-3p rno-miR-1-3p rno-miR-27a-3p rno-miR-34a-5p rno-miR-30c-5p rno-miR-676 rno-miR-98-5p rno-miR-30b-5p rno-miR-29a-3p rno-miR-30a-5p rno-miR-15b-5p rno-miR-214-3p rno-miR-21-5p rno-miR-290 rno-miR-351-3p rno-miR-133a-5p rno-miR-16-5p

microRNA set: response to ischemia (GO:0002931)
